Compound: PD228018
Species: Homo sapiens
Database: Probes & Drugs

Targets (9):
- FTL (ferritin light chain): biochemical pActivity 5.1
- KMT2A (lysine methyltransferase 2A): biochemical pActivity 4.95
- LMNA (lamin A/C): biochemical pActivity 4.8
- MAPT (microtubule associated protein tau): biochemical pActivity 4.85
- MEN1 (menin 1): biochemical pActivity 4.95
- NPSR1 (neuropeptide S receptor 1): biochemical pActivity 5.1
- POLB (DNA polymerase beta): biochemical pActivity 4.4
- PTPN11 (protein tyrosine phosphatase non-receptor type 11): biochemical pActivity 4.95
- SMN1 (survival of motor neuron 1, telomeric): biochemical pActivity 4.95
